Organism: Homo sapiens
Source: Harmonizome dataset GeneRIF Biological Term Annotations
Set type: biological term
Association: gene-biological term associations from literature-supported statements describing functions of genes
Measurement: association by literature curation

Genes (85):
AIM2, GLRA1, FN1, KCNMB4, GRIN2B, RUNX2, BDNF, PCNA, AHR, FANCD2, ALDH1B1, CHRNA5, SOST, ADH1A, CACNA1G, MTHFR, PRKAB1, SMPD1, KCNJ6, ADH1C, CHEK2, NLRP3, CHRNA3, MSH3, PPARA,
HDAC1, GRIN2A, TNF, FTO, OPRL1, GSTT1, IDO1, TBP, SLC15A1, JUN, HDAC3, IL11, ADORA2A, DRD2, ESR1, SPHK1, SESN3, RARRES2, IGFBP1, FBRS, CHRNB4, BID, HMOX1, ERBB2, BRCA1,
SLC29A1, EGR1, CACNA1H, UGT2B7, ALDH1A1, ANP32A, NGFR, UGT1A9, ADH1B, TP53, KRT18, KRT8, HIF1A, HERPUD1, KCNA5, ADAM17, STAT3, SYPL1, ELK1, POMC, CYP2E1, ALDH2, PNOC, RPL7A, ADH4,
CACNA1I, KDR, ILRUN, AUTS2, GSTM1, IGFBP3, KCNMA1, ATM, SLC2A4, SP1

Gene list: ethanol
A primary alcohol that is ethane in which one of the hydrogens is substituted by a hydroxy group. (Chemical Entities of Biological Interest Ontology, CHEBI_16236)
